T cell, Bladder, Muscle-invasive bladder cancer
Homo sapiens, CellMarker 2.0

Cell Ontology: CL:0000084
Papers: Molecular, Immunological, and Clinical Features Associated With Lymphoid Neogenesis in Muscle Invasive Bladder Cancer. Frontiers in immunology 2022 (PMID 35145509)
Tissue: Bladder
Condition: Muscle-invasive bladder cancer

Marker genes (1):
- CD3: experiment (PMID 35145509)
